# PMC2654411__F6

Organism: Homo sapiens
Source: Harmonizome dataset PFOCR Pathway Figure Associations 2024
Set type: pathway
Association: protein-pathway associations extracted from figures in published literature
Measurement: association by literature curation

Time-course Comparison of Xenobiotic Activators of CAR and PPARA in Mouse Liver (Pathway Figure Optical Character Recognition, )

Genes (31):
PASK, SHOC2, RRM1, PRKAR1A, UHRF1, C5, IL18, AGA, CNTFR, NR0B1, SMC4, DBF4, SMC2, IRF2, CD27, SP1, IL1B, MCM6, ORC2, CBR3, SCARB1, TFPI2, EGFR, NGFR, MCM7,
MCM4, SYN1, NFYB, ADCYAP1, GNG4, POSTN

Study: PMC2654411
Link: https://pfocr.wikipathways.org/figures/PMC2654411__F6.html
